# Dmel\CG7786 (uncharacterized protein)

Organism: Drosophila melanogaster
Source: TFLink, small- and large-scale evidence

Targets (53):
mrj, CG3253, Sry-delta, SRPK-RA, Tmem18, SRPK-RB, Keap1, Dyrk3, ph-p, Ent2, PlexB, sds22, Bdp1, RpS3A, CG8079, Alh-RI, dup, CG12935, HmgZ, Trmt6, ATPsynbeta, mRpL41, CG30051-RC, CG31998-RA, Alhambra,
Brf, gish, CG10373-RA, Asator, CG4049, CG11857, pds5, CG11076, DUBAI, CG1888, GstE13, CG31998, Cadps, CG10098, CG1635, RpL17, dp22, Ip6k, Jwa, CG1792, moody, SRPK-RC, sp3, Alh, Mppe,
SRPK, Drat, CG6565
